microRNA set: GO0042805 actinin binding
Species: Mus musculus
Database: miEAA, miRWalk GO mature

microRNAs (4):
mmu-miR-122-5p mmu-miR-340-5p mmu-miR-34b-5p mmu-miR-9-5p
